Gene signatures from one study (part 2 of 2)
Organism: Homo sapiens
Source: MSigDB 2026.2.Hs, chemical and genetic perturbations
Publication: Blanco-Melo D et al., PMID 32416070
Datasets: GSE147507, GSE56192

Analysis of the transcriptional response to SARS-CoV-2 compared with other respiratory viruses, including MERS-CoV, SARS-CoV-1 (SARS), human parainfluenza virus 3 (HPIV3), respiratory syncytial virus (RSV), and IAV.

BLANCO_MELO_COVID19_SARS_COV_2_INFECTION_A594_CELLS_DN
Genes down-regulated in SARS-CoV-2 infection (A549 cells, MOI: 2, 24hpi) Source: Table S1. Differential Gene Expression Analysis of Respiratory Virus Infections in Cell Lines, Related to Figure 1. log2(FC)<-2, padj<0.05.
77 genes: SERPINA6, SOX2, CBLN2, SLC25A10, VIL1, NR4A1, BCAS1, MYO1A, INSL4, NRGN, CCND3, KRT4, SLC26A9, C9orf152, DPEP1, NCALD, SCARA5, FEN1, FAM222A, ADAT3, SP9, UPK3B, HLA-DMB, CDKN2C, FAM111B, MCM10, FASN, KRT8, H2AX, RADIL, PRR15L, SYNGR4, DHCR24, DIO2, LINC02532, PACSIN1, ANKS4B, RNF43, TK1, MXD3, OLFML3, KCNK5, SDF2L1, HPDL, PEG10, HNF1A-AS1, NEB, PRODH2, HSPA1A, KLHDC7A, ADH6, DACT2, SPEF1, TM4SF4, H19, RASD1, FGFR4, NHERF4, HABP2, SFRP4, PIK3R3, SPDEF, RIBC2, DDC, CNTNAP2, RECQL4, GPX2, TXNDC5, PDF, ENHO, LINC01559, MCM5, ELN, LRRC45, EPHB3, TONSL, PRR15

BLANCO_MELO_COVID19_SARS_COV_2_INFECTION_A594_CELLS_UP
Genes up-regulated in SARS-CoV-2 infection (A549 cells, MOI: 2, 24hpi) Source: Table S1. Differential Gene Expression Analysis of Respiratory Virus Infections in Cell Lines, Related to Figure 1. log2(FC)>2, padj<0.05.
86 genes: GREM1, TIPARP, IL6, EGOT, IL3RA, SERPINB3, FYN, CLEC4E, ANK2, COXFA4L3, SCN4A, ZFAS1, TSC22D3, MMP1, N4BP3, RASGRF2, MTHFD2, CDCP1, TREM1, ATP6V1C2, SERPINB7, HSD11B1, CCL5, GBP4, SPMAP2, ULBP1, TNFRSF9, COXFA4L2, TRIM36, KCNQ3, HMGN2P46, DDIT3, TM6SF1, AMPD3, ABCA1, SDR16C5, CHAC1, ECM2, CSF2, SLFN5, LAMC2, SERPINB4, ZMAT1, PCDH1, SPX, GAS5, ICAM1, CCBE1, CDH3, ALDH1L2, MAP2, SLC6A15, ZMIZ1-AS1, PTX3, IL1B, INHBE, BMPER, RASGRP2, DNAH17, CRYBG1, EREG, ROCK1P1, CXCL8, EXPH5, FUT1, ARRDC4, SNHG32, RUNX2, RAB39B, ADM2, PGM5P2, MMP10, BEX2, IL1A, STC2, SCG5, PTPRE, BCAT1, OLR1, BCL2A1, RPS6KA2, RBMS3, TMEM156, ATF3, CFB, PARP8

BLANCO_MELO_COVID19_SARS_COV_2_INFECTION_CALU3_CELLS_DN
Genes down-regulated in SARS-CoV-2 infection (Calu-3 cells, MOI: 2, 24hpi) Source: Table S1. Differential Gene Expression Analysis of Respiratory Virus Infections in Cell Lines, Related to Figure 1. log2(FC)<-2, padj<0.05.
24 genes: ABCG5, ANXA10, ANXA13, CLDN2, DDC, EPN3, H2AX, KCNK2, LRRC45, MIR31HG, MXD3, NEB, NPBWR1, PCOTH, PIERCE1, SCGN, SMIM32, SNRNP25, SOSTDC1, SYT12, TEX15, TM4SF4, TMT1A, TRMT9B

BLANCO_MELO_COVID19_SARS_COV_2_INFECTION_CALU3_CELLS_UP
Genes up-regulated in SARS-CoV-2 infection (Calu-3 cells, MOI: 2, 24hpi) Source: Table S1. Differential Gene Expression Analysis of Respiratory Virus Infections in Cell Lines, Related to Figure 1. log2(FC)>2, padj<0.05.
339 genes: ACKR4, ACTN2, ADAMTS6, ADRB2, AKAP12, ALDH1L2, AMOTL2, ANKRD1, ANKRD33B, APOBEC3G, APOL3, APOL4, APOL6, ARRDC3, ARRDC4, ASNS, ATF3, BACH2, BAHCC1, BATF2, BBC3, BCAT1, BCL2A1, BCL2L14, BDKRB2, BEST1, BIRC3, BMP2, BST2, C11orf96, C1QTNF1, C1R, C6orf58, CARINH, CASP1, CAVIN2, CCL2, CCL20, CCL22, CCL5, CCN2, CD274, CD69, CH25H, CHAC1, CLEC4E, CMPK2, CNTN4, COL4A1, COXFA4L2, CREB5, CSF1, CSF2, CSF3, CSRNP1, CTH, CX3CL1, CXCL10, CXCL11, CXCL2, CXCL3, CXCL8, CXCL9, CYP1A1, CYP1B1, CYTH4, DAPP1, DDO, DDX60, DDX60L, DEPDC7, DEPP1, DHX58, DNAH17, DTX3L, DUOX1, DUOX2, DUOXA2, DUSP1, DUSP8, ECE1-AS1, EDN2, EGOT, EGR1, EGR2, EIF2AK2, EPSTI1, ETV7, FAP, FFAR2, FGF19, FLT3LG, FOSB, FSD1L, FUT1, FUT3, FYB2, G0S2, GADD45A, GBP1, GBP1P1, GBP4, GBP5, GBX2, GIMAP2, H1-3, HAND1, HBEGF, HDAC9, HDX, HELZ2, HERC5, HIVEP2, HLA-J, HLA-V, HMGN2P46, HSD17B14, HSH2D, ICAM1, IDO1, IFI16, IFI35, IFI44, IFI44L, IFIH1, IFIT1, IFIT2, IFIT3, IFIT5, IFITM1, IFITM2, IFNB1, IFNL1, IFNL2, IFNL3, IFNL4, IGF2-AS, IKZF3, IL10RA, IL12A, IL15RA, IL1A, IL1B, IL23A, IL6, INHBA, INHBE, IRAK2, IRF1, IRF7, IRS2, ISG15, ISG20, ITGAM, JUN, KCNV1, KDM7A, KIF21B, KIF6, KIT, KLF10, KLF4, KLF6, KLF9, KLHDC7B, KMO, KRTAP2-3, LAMA2, LAMP3, LEISA1, LGALS9, LHB, LIFR, LINC01907, LMO2, LRP2, LRRN3, LST1, LTB, MAP3K8, MARCHF4, MAST4, MB21D2, MIR155HG, MMP13, MT2A, MUC4, MX1, MX2, NAPSB, NAV2, NAV3, NCOA7, NEAT1, NEDD4, NEURL3, NFKBIA, NGFR, NKX3-1, NLRC5, NLRP1, NLRP3, NOCT, NOD2, NPR1, NR1D1, NR1I2, NR4A3, NT5C3A, NUAK2, NUPR1, OAS1, OAS2, OAS3, OASL, OTUD1, PA2G4P4, PARP10, PARP12, PARP14, PARP9, PCK1, PCK2, PDCD1LG2, PDE4B, PDZD2, PER1, PGLYRP2, PHF11, PHLDB2, PKP1, PLA1A, PLA2G4C, PLAAT2, PLAT, PLEKHG7, PMAIP1, PML, PNPT1, PPM1K, PPP1R15A, PPP4R4, PRDM1, PSMB8-AS1, PTAFR, PTGER2, PTGER4, PTGS2, PTX3, RAET1L, RASGEF1B, RASGRP1, RASGRP3, RBM11, RBM43, RIGI, RND1, RNF213, ROCK1P1, RSAD2, RTL9, RTP4, RUNX2, SAA4, SAMD9, SAMD9L, SAMHD1, SCN3A, SDS, SELE, SEMA3A, SEMA7A, SERPINA10, SERPINB2, SERPINB7, SERPINB9, SERPINE1, SLC15A3, SLC16A6, SLC5A5, SLFN5, SP100, SP110, SP8, SPRY2, STAT1, STAT2, STC2, STX11, SYNPO2, SYT1, TAGAP, TAP1, TCIM, TDRD7, TENT5A, THBS1, THEMIS2, TIPARP, TLR3, TLR6, TMEM140, TNF, TNFAIP2, TNFAIP3, TNFRSF10B-AS1, TNFRSF11B, TNFRSF9, TNFSF10, TNFSF13B, TNFSF14, TRAF1, TRANK1, TRIM21, TRIM22, TRIM5, TRPC4, TXNIP, UBASH3A, UBE2L6, UBQLNL, ULBP1, USP18, USP30-AS1, VCAM1, WFDC5, XAF1, XKR9, XRN1, ZBP1, ZBTB10, ZBTB20, ZC3H12C, ZC3HAV1, ZEB2, ZFP36, ZNF267, ZNF442, ZNFX1

BLANCO_MELO_COVID19_SARS_COV_2_LOW_MOI_INFECTION_A594_ACE2_EXPRESSING_CELLS_DN
Genes down-regulated in SARS-CoV-2 low MOI infection (ACE2 expressing A549 cells, MOI: 0.2, 24hpi) Source: Table S1. Differential Gene Expression Analysis of Respiratory Virus Infections in Cell Lines, Related to Figure 1. log2(FC)<-2, padj<0.05.
14 genes: KRT4, TIMP2, CDH16, KRT15, OLFML2A, ALDH1L2, CST2, OXTR, DPP4, CPM, CPA4, KRT19, ADCY5, PSG5

BLANCO_MELO_COVID19_SARS_COV_2_LOW_MOI_INFECTION_A594_ACE2_EXPRESSING_CELLS_UP
Genes up-regulated in SARS-CoV-2 low MOI infection (ACE2 expressing A549 cells, MOI: 0.2, 24hpi) Source: Table S1. Differential Gene Expression Analysis of Respiratory Virus Infections in Cell Lines, Related to Figure 1. log2(FC)>2, padj<0.05.
173 genes: ACAN, ACHE, ADM5, ARC, ARHGAP30, ARHGAP40, ARRDC3, ATF3, AURKAP1, BBC3, BCL3, BHLHE41, C11orf96, C1R, C2orf66, CCL2, CCL20, CCL4, CCNL1, CD200R1, CD300LB, CD83, CEMIP, CEP85L, CIART, CLK1, CLUHP3, COL2A1, CREBRF, CSF3, CSRNP1, CXCL1, CXCL2, CXCL3, CXCL8, DBP, DCAF4L1, DDIT3, DLX2, DUSP8, DYNLT2, EFNA1, EGR1, EGR2, EGR3, EPM2AIP1, EREG, FGA, FGB, FGF18, FGG, FOS, FOSB, FOXC2, FOXD3, FOXN2, FRS2, FST, GPR142, GRHL1, H2AC15, H2BC18, H2BC20P, H2BC21, H2BC26, HLA-B, HNRNPU, HRH3, ICAM1, ICAM5, ID1, IER2, IER3, IER5, IGFBP1, IL1A, IL23A, INO80D, IRF1, IRF7, JUNB, KDM6B, KLF10, KMT2E-AS1, LBP, LINC00115, LINC00472, LINC00944, LINS1, LSMEM1, LTB, MAFF, MALAT1, MIR23AHG, MIR3191, MIR3685, MIR4453HG, NBEAP1, NEURL3, NFIL3, NFKBIA, NFKBID, NFKBIE, NFKBIZ, NFYC-AS1, NGFR, NOTCH2NLA, NR1D1, NR4A1, NR4A3, NTNG2, PCF11, PER1, PER3, PLEKHF2, PPM1E, PPP1R15A, PPP4R4, PRG4, PRKXP1, PRR14, PTGS2, PTX3, RASD1, REL, RIMOC1, RLF, RNU6ATAC, RRS1-DT, SAA2, SCARNA15, SCARNA2, SCARNA7, SELE, SERTAD2, SIX4, SLCO5A1, SNIP1, SNORA25, SNORA28, SNORA3A, SNORA3B, SNORA48, SNORA63, SNORD15B, SNORD50B, SNORD97, SOCS3, TCERG1L, TNF, TNFAIP3, VGF, WRAP53, ZBTB10, ZBTB21, ZBTB43, ZBTB6, ZC3H12A, ZFP36, ZNF121, ZNF184, ZNF211, ZNF267, ZNF292, ZNF436, ZNF555, ZNF57, ZNF596, ZNF654, ZNF764, ZNF77, ZNF830, ZSCAN12P1

BLANCO_MELO_COVID19_SARS_COV_2_POS_PATIENT_LUNG_TISSUE_DN
Genes strongly down-regulated (og2(FC)<-3.58, padj<0.05) in post mortem lung tissue from COVID-19 patients vs uninfected biopsy. Transcriptional profiling of post-mortem lung samples from COVID-19-positive patients (N=2) compared with biopsied healthy lung tissue from uninfected individuals. Source: Table S4. Differential Gene Expression Analysis of COVID-19 Patients, Related to Figure 4. log2(FC)<-3.58, padj<0.05.
175 genes: ELK3, NOTCH2NLA, ITPA, EXOSC7, SEPHS1, MRTFA, C19orf48P, ARHGAP10, PLEKHM2, ADAMTS2, RNF31, PLXNA2, ATRX, TAF1, XPC, CTCF, THOC6, TTC7A, ZNF160, EDC3, RASA3, PER1, TCF25, SGSM2, TMEM255B, PRKY, PPP1R16B, TXNDC11, MEIS1, SMTN, ADAM15, MLXIP, BCR, PHLDB1, CRY2, CD82, SLC25A29, SNX11, SEMA3F, MOAP1, THAP2, DPH7, CC2D1B, ENTR1, ZSCAN18, SLC25A4, EIF4E2, DOCK6, TSR1, WDR74, GRPEL2, RALGDS, PLEKHM1, INTS11, ZFAND2B, CYP1A1, SIRAL2, SFN, KCTD20, PRELID1, CFAP36, ADCY6, HACL2, NFATC2, STARD10, ARHGEF15, PPP1R14B, EDC4, OSBPL5, KAT5, RSAD1, ASB1, RAPGEF3, NDST1, SPSB3, XAB2, ARRDC2, ZSWIM8, SREK1, METTL3, C2CD2, SLC9A1, NR1D2, GAK, SPRED1, MYO1D, LMBR1L, DLL1, LZTR1, NES, ITPR1, FOS, TCERG1, CHFR, FHIP2B, STC1, LCN10, GLT8D1, ZNF451, MAF1, GUCD1, SH3PXD2B, RASSF1, ENTPD6, PCID2, BAALC, TFIP11, DCHS1, GMPPA, INPP5A, MBIP, MICAL3, LDB1, SLC66A2, RXRB, VPS54, MADD, BLCAP, TBCD, PPP1R13B, CRIP1, ZBTB44, SLC25A44, NEBL, LRRC47, MDC1, RNMT, SGSM3, ARAP3, MCM7, SPHK1, PIK3IP1, KLHDC3, MTURN, TUBA4A, DTX4, HARS2, BCOR, BAP1, FZD4, GAS6, ZC3H7A, MFNG, NCAPH2, H2AJ, FBXW5, PRKAB1, ATP6V0A2, ATG4B, MPHOSPH10, F2RL3, TRAK1, PYCR2, HMCES, MAFG, GATA2, PODXL, S100A13, ACTR1B, AKAP17A, SMPD4, SIN3B, PPP6R2, YJU2B, FAM32A, ULK3, WDR37, RRAD, CFAP20, HDHD5, SKIC2, ITPKB, LETM1, CTR9, MFAP1

BLANCO_MELO_COVID19_SARS_COV_2_POS_PATIENT_LUNG_TISSUE_UP
Genes strongly up-regulated (log2(FC)>3.58, padj<0.05) in post mortem lung tissue from COVID-19 patients vs uninfected biopsy. Transcriptional profiling of post-mortem lung samples from COVID-19-positive patients compared with biopsied healthy lung tissue from uninfected individuals. Source: Table S4. Differential Gene Expression Analysis of COVID-19 Patients, Related to Figure 4. log2(FC)>3.58, padj<0.05.
174 genes: OAS3, FYB1, SLC26A8, MIR3945HG, GPX2, TASL, P2RY13, CCL11, CASP5, LCP1, C3AR1, PLEK, KLK10, TNFSF10, HESX1, TCN1, MX1, CACNA1A, CLEC4D, IFITM1, CCDC60, NT5C3A, SAMD9, S100A11, TREM1, CCL4, IFIT2, OAS1, RNASE2CP, TMEM71, MMP8, LINC01093, STAP1, ALOX5AP, TNFSF14, ARRB2, RHOH, CCL7, BASP1, RIPOR2, AQP9, FFAR2, TNF, MX2, CALHM6, C6, IFIT3, TARP, SAMD9L, EIF2AK2, IFITM2, S100A12, IFI6, TNFSF13B, HERC5, ANKRD22, LINC01366, CSF3R, GPR141, TMT1B, CLEC12B, BCL2L14, SIRPB1, DDX60L, S100A8, HS3ST3A1, LILRA6, LY96, SNORA12, RNASE2, SERPINB9, CCDC140, KCNH7, CEACAM3, DNAAF1, VTRNA1-1, IL27, CD53, APOBEC3A, IFIT1, RNU4ATAC, RNU11, CEACAM1, GTSF1, IL1RN, GCH1, ACOD1, EVI2B, HAMP, CSTA, CYP4F3, FCER1G, SELL, OAS2, TYROBP, CRISP3, CHI3L2, CCL8, PADI2, IL17C, LILRA5, PSTPIP2, ST20, GBP5, KCNJ2, TRIM38, MAP2K6, CDA, SPI1, LINC02582, CXCL10, FPR1, CPLX2, KCNJ2-AS1, CDHR5, DAPP1, WAS, CLDN2, ZDHHC19, ISG15, APBB1IP, LAMP3, CCL19, HBA1, RTP4, SYN1, KRT81, IGSF6, CD37, MXD1, DOK3, S100P, FDCSP, CHI3L1, ZBP1, CLC, GAPT, MARCKS, EPSTI1, C19orf84, CLEC4E, OLR1, IFITM3, IL2RG, SRGN, CYP19A1, NBN, CARD17P, ADGRE1, RNASE3, F5, H2BC21, GPR84, ARSL, PLAC8, HSH2D, SHFL, H2BC4, ATP7B, CARD16, LCP2, HLA-J, RGS18, CA1, RBP4, IFI44L, TREML3P, TPSB2, CLEC4A, PTK2B, DOCK8-AS1, TFEC, BCL2A1, SP140

BLANCO_MELO_HUMAN_PARAINFLUENZA_VIRUS_3_INFECTION_A594_CELLS_DN
Genes down-regulated in HPIV3 (A549 cells, MOI: 2, 24hpi) Source: Table S1. Differential Gene Expression Analysis of Respiratory Virus Infections in Cell Lines, Related to Figure 1. log2(FC)<-1.58, padj<0.05.
123 genes: A4GALT, ABCC6, ADH6, ADM5, AKR1C1, AMBP, AMH, ANKS4B, ANXA9, AQP3, ARHGAP33, ARHGEF16, ARRB1, ATOH8, BCAM, BCAS1, BCRP3, BIRC7, C21orf58, C9orf152, CA9, CACFD1, CAMSAP3, CAPS, CCER2, CCN5, CDC42BPG, CEBPA, CERS4, CHST13, CHTF18, CLDN3, CRB3, CRYM, CYP4F12, DBP, DEGS2, DIPK1B, EFCAB12, ELN, ENHO, EPHB3, FAM86B3P, FBXO2, FCGBP, FGFR3, FGFR4, FOXD2, GAL3ST1, GALNT9-AS1, GOLGA2P7, GPR162, GPR35, H1-10-AS1, H19, HABP2, HLA-DMA, HLA-DMB, HOGA1, HOXC13-AS, HR, HS3ST6, HSD17B1, HSD17B14, HSD17B8, IFITM10, ITGB2-AS1, KIF12, KRT4, LGALS4, LINC02593, LINC02870, LLGL2, LMNTD2, MCF2L, MIR210HG, MROH6, MYL9, MYO1A, NECAB2, NPFF, NPW, NUDT16L1, PEX39, PLEKHH3, PRODH, PRODH2, RAB26, RAB37, RAP1GAP, RERG, RNF208, ROM1, SELENBP1, SEMA6B, SERPINA6, SERPINF2, SHC2, SLC26A1, SLC29A4, SNORA50C, SPC24, SSTR5, SSTR5-AS1, SYNGR4, TIGD3, TJP3, TLX2, TMEM191A, TMEM37, TUBB4A, TYMSOS, USH1C, VASN, VMO1, VPS37D, VWA1, VWA5B2, WDR97, WFDC21P, ZDHHC8BP, ZNF219, ZNF837

BLANCO_MELO_HUMAN_PARAINFLUENZA_VIRUS_3_INFECTION_A594_CELLS_UP
Genes up-regulated in HPIV3 (A549 cells, MOI: 2, 24hpi) Source: Table S1. Differential Gene Expression Analysis of Respiratory Virus Infections in Cell Lines, Related to Figure 1. log2(FC)>1.58, padj<0.05.
204 genes: ALDH1L2, ANXA10, APOL1, APOL3, APOL6, ATF3, ATP4A, B2M, BATF2, BIRC3, BMPER, BST2, BTN3A1, BTN3A3, C1S, CARINH, CASP1, CCBE1, CCL3, CCL4, CD274, CD38, CD55, CD68, CDCP1, CEACAM1, CFB, CH25H, CLMP, CLTRN, CMPK2, CORO2B, CREB5, CRYBG1, CTSS, CXCL10, CXCL11, DCLK1, DDX60, DDX60L, DHX58, DTX3L, DUSP5, EFNB2, EGR1, EIF2AK2, EPHA4, EPSTI1, ERAP1, ERAP2, EREG, ETV7, FST, FZD4, GBP1, GBP3, GBP4, GBP5, GLCCI1, GLIPR1, GMPR, HCAR2, HCAR3, HCP5, HELZ2, HERC5, HERC6, HK2, HLA-F, HSPA5, HYOU1, IDO1, IFI16, IFI44, IFI44L, IFIH1, IFIT1, IFIT2, IFIT3, IFIT5, IFITM1, IFITM3, IFNB1, IFNL1, IFNL2, IFNL3, IL12A, IL15RA, IL1A, IL1B, IL4I1, IL6, IRF1, IRF7, IRF9, ITGA2, JAK2, KIAA1549L, KLF4, KLF6, LAMC2, LAMP3, LAP3, LGALS17A, LIFR, LINC00941, LMO2, LRRN3, MAP2, MCL1, MCTP1, MIR100HG, MX1, MX2, MXD1, MYPN, NCF2, NFE2L3, NIBAN1, NLRC5, NMI, NOCT, NT5C3A, NT5E, OAS1, OAS2, OAS3, OASL, OTUD1, PARP10, PARP12, PARP14, PARP9, PHF11, PHLDA1, PIK3AP1, PLA1A, PLAAT2, PLAUR, PLEKHA4, PLSCR1, PMAIP1, PNPT1, PODXL, PPM1K, PPP1R15A, PRDM16, PSMB8-AS1, PTGER4, PTX3, RAET1E, RAET1L, RASGRF2, RASGRP3, RET, RGS2, RIGI, RSAD2, RTP4, RUFY4, RUNX2, SAMD9, SAMD9L, SAMHD1, SEMA3D, SERPING1, SHFL, SIDT1, SLC15A3, SP100, SP110, SP140L, STAT1, STAT2, STC1, TAP1, TAP2, TDRD7, TGM2, THEMIS2, TLR3, TMEM140, TNFAIP3, TNFAIP6, TNFSF10, TNFSF13B, TRAF1, TRANK1, TRIM14, TRIM21, TRIM22, TRIM25, TRIM38, TRIM5, UBA7, UBE2L6, ULBP2, USP18, WARS1, XAF1, XDH, ZC3HAV1, ZEB2, ZNFX1

BLANCO_MELO_INFLUENZA_A_INFECTION_A594_CELLS_DN
Genes down-regulated in IAV (A549 cells, MOI: 5, 9hpi) Source: Table S1. Differential Gene Expression Analysis of Respiratory Virus Infections in Cell Lines, Related to Figure 1. log2(FC)<-1, padj<0.05.
118 genes: APBB3, APC2, ARHGAP33, ASPNAT, BAHD1, BAX, BCL9L, C11orf68, C3orf18, CACFD1, CEBPA, CEBPD, CHPF2, CHTF8, CMTM8, COL27A1, COL4A4, CPLX2, DGKQ, DND1, ELFN2, ELK1, ENGASE, ERF, FAM171A2, FAM201A, FAM20C, FBXO44, FBXW4, FKBP2, FKRP, FOSL2, GIGYF1, GPANK1, HDAC11, HMOX1, HNRNPA0, HOXC9, HSD17B14, IBA57, IFI27L2, KIF12, KLHDC8B, LINC00205, LMF1, LSR, MAFG, MAFG-AS1, MAFK, MATCAP1, MEGF6, MESP1, MPLKIP, MRC2, MRM1, MSC, MXD3, MZF1, NAGK, NDUFA1, NDUFA3, NEAT1, NOTCH3, NUDT3, OGFR, OPLAH, OPN3, ORAI2, OVCA2, PCK2, PHETA1, PHLDB3, PIGQ, PKDCC, PVRIG, RAD51D, RASSF10, RBP5, REX1BD, REXO1, RNF43, RPL36, RPL39, RPL8, RPS10, SDSL, SLC16A13, SLC25A29, SLC35E2B, SLC38A10, SLC39A1, SLC7A7, SMIM29, SNORD104, SNX12, SP9, SPATA2L, SPC24, SPDEF, ST3GAL2, STUB1, TBC1D16, TONSL, TRIM56, TRIP6, TSC22D4, TSLIG3C, TSR2, TYSND1, WBP1, WDR18, ZBTB7A, ZFYVE27, ZNF428, ZNF446, ZNF687, ZNF696, ZNHIT2

BLANCO_MELO_INFLUENZA_A_INFECTION_A594_CELLS_UP
Genes up-regulated in IAV (A549 cells, MOI: 5, 9hpi) Source: Table S1. Differential Gene Expression Analysis of Respiratory Virus Infections in Cell Lines, Related to Figure 1. log2(FC)>1, padj<0.05.
41 genes: CXCL8, HERPUD1, PLAUR, HBEGF, ANKRD1, DUSP6, TMED7, NME1, IFIT2, NXT2, IDI1, RGS2, CXCL5, TMEM170B, ZFAND2A, CCL2, HSPA5, DHX58, PMAIP1, EREG, STC1, CISD2, LASP1NB, CCL5, FBXW10, LINC00641, EGR1, C1D, MTFR1, FGFBP1, SRP9, HSPA6, TIMD4, CCN2, THAP10, DDIT3, MRPL42, CPM, KLF10, NDUFC2, PYGM

BLANCO_MELO_MERS_COV_INFECTION_MCR5_CELLS_DN
Genes down-regulated in MERS-CoV infection (MRC5 cells, MOI: 3, 24hpi) Source: Table S1. Differential Gene Expression Analysis of Respiratory Virus Infections in Cell Lines, Related to Figure 1. log2(FC)<-1, padj<0.05.
37 genes: SCN7A, DNAJC12, SLC39A4, SELENOP, CYTL1, CHCHD2, HBG2, ADH1B, FTH1, GPRC5A, CHI3L1, RGCC, HSD11B1, APOE, A1BG, PEX39, PTGDS, HSD17B2, MIR614, SYNPO2, TMEM176A, PLAT, RGS18, H2BC12, ZNF781, PPP3CA-DT, HLA-A, ZDHHC24, PDGFD, SERPINA3, REX1BD, DDT, PNMA2, FIBIN, FMOD, CFD, ATP5F1D

BLANCO_MELO_MERS_COV_INFECTION_MCR5_CELLS_UP
Genes up-regulated in MERS-CoV infection (MRC5 cells, MOI: 3, 24hpi) Source: Table S1. Differential Gene Expression Analysis of Respiratory Virus Infections in Cell Lines, Related to Figure 1. log2(FC)>1, padj<0.05.
298 genes: PYY2, ACTRT3, SMG1P2, CYP26B1, MYLIP, ANXA2R-OT1, CLIC2, FERMT3, GPR156, NFKBIA, NEB, APRG1, KCNE4, CGAS, ACVR1C, EPC1, SORBS1, SH3RF2, PROZ, ZNF778, ESAM, MUC20, MYH3, ZCCHC2, ZBTB37, HBEGF, ZFAND2A, ADAM32, GRHL1, XIRP1, SCN1A, ABCC2, RBFOX3, SENP3-EIF4A1, NCF1, HSPA1L, DUSP8, CUBN, NHLH1, CHD5, SYT16, NPPA, ENDOU, FBXW10B, HSPD1, CELF6, CSF1R, GABRE, SLC5A11, TAS1R3, TIGD3, SOD2-OT1, MMRN2, PPP1R15A, BHLHE41, SNORD48, VHLL, TYW1B, ZNF221, ANK3, CPN2, PMS2CL, GUSBP14, LCN10, H1-4, NR1D1, USP49, TG, RNF144B, PURA, PGF, FOXD4, NOXRED1, ZNF462, PM20D1-AS1, TMPRSS9, RSPH4A, MST1R, ANKRD1, BAAT, H2BC8, NUAK1, ATP2A1, ADGRF3, NIM1K, TENT5B, PTCH2, ALDH8A1, ENSG00000215022, DGCR5, SLC25A34, CSRNP1, SLC6A12, DEDD2, EPPK1, SLC28A3, COL21A1, SLC22A14, ZBTB20, SLC25A25, NUTM2D, HOXA1, SLC8A2, VXN, STYK1, C19orf18, ZDHHC11, MYLK3, PSMD6-AS2, C8G, ZNF473, CCDC62, FBXL14, ENGASE, SERPINC1, ZNF460, MED26, ARTN, CDK5R1, FBLL1, OSR2, TINCR, SPMIP6, CFAP43, BAG3, PARD6G-AS1, CCDC121, TRIML2, SRGAP3, GARIN1A, KLF5, C5AR1, NGEF, EVC2, H3C4, RBM15, CCDC117, SMG1P1, DNAJA4, SPOCK2, GALNT9-AS1, CDKN2AIP, NFATC3, KLF15, RAB17, LDLRAD4, PTGER4, HSPA1A, DNAJB1, ITFG2, KBTBD8, TENT4B, CRYAB, PDZD2, ITGA2B, PVT1, LINC02731, CTRL, MYO5B, DHDH, LAT2, PPRC1, ADORA2A, AOC3, H4C5, CACNA1G, DNAH12, GEMIN8P4, ZNF121, MXD1, TNFAIP3, AURKAP1, TUBB1, CPEB3, CCDC154, MYO7A, TRARG1, OTUD3, LRIG2, GCNA, SLC22A20P, SSUH2, RAPSN, PTAFR, TNXB, SLC7A5P2, PHEX, DDN, ABTB2, AXDND1, PRKXP1, ZC3H12A, CCDC17, HSPA7, MAMDC2, SPMIP1, KCNJ14, IL33R, JUN, SPDYA, RASGRF1, C20orf204, C1orf162, MATCAP2, UCP3, GATA3, FHDC1, FKBP4, GARIN1B, CKMT2, ITGB7, LINC00426, CASP4LP, PLD6, PHF24, KCNH3, CFAP53, CFAP70, RAET1K, DUSP1, OIT3, IER5, UBE2MP1, FAM90A1, KLF10, CHRNA5, ALOXE3, FLACC1, MFSD2B, TRPV3, NOCT, HAS3, CGN, ITGA9, NAALAD2, CTAGE1, DYRK2, CLEC18B, PTPN6, HSPA6, AVIL, PYGM, BHLHE40, LAG3, DNHD1, CDC42BPG, MYLK2, CDC14A, ZNF398, UBAP1L, LRRC66, TEC, IQCN, SLC6A13, VWA7, PPM1H, SYNE4, TMC4, HIVEP3, AMH, MICAL2, GADD45G, SLC22A1, SERTAD4BP, ABL2, OVGP1, FOS, ZNF620, GPR35, TTC39A, PNLDC1, COL26A1, FSTL4, TULP2, LEAP2, HSPA1B, NAA16, UNC13D, ANKAR, ADM5, CENATAC, HUNK, NFKBIE, SMG1P3, ZNF317, TENT5A, DCAF4L1, FAM238C, ZNF543, IDI2-AS1, GRTP1, AOC2, RPP38-DT, MUC13, ZC3H12D, SUSD4, SLC1A3, GPRASP1

BLANCO_MELO_RESPIRATORY_SYNCYTIAL_VIRUS_INFECTION_A594_CELLS_DN
Genes down-regulated in RSV (A549 cells, MOI: 2, 24hpi) Source: Table S1. Differential Gene Expression Analysis of Respiratory Virus Infections in Cell Lines, Related to Figure 1. log2(FC)<-2, padj<0.05.
119 genes: ABHD1, ADH6, ADSS1, AKR1C2, AMBP, ANKS4B, ANXA13, ANXA9, APOH, AQP3, BAAT, BCAM, BCAS1, C5, C9orf152, CACNG4, CAPS, CCDC34, CCDC74B, CCER2, CCN5, CDCA7L, CDH17, CEBPA-DT, CFAP263, CHST13, CIDEC, CKMT1B, CLDN2, CLDN3, CPLX2, CRIP3, CYP4F12, DACT2, DDC, DEGS2, DIPK1B, DOK4, E2F2, EFCAB12, ELN, EPHB3, EPS8L3, FCGBP, FGFR3, FGFR4, FUZ, GALM, GPR162, H1-10-AS1, HABP2, HLA-DMB, HNF1A-AS1, HOXB13, HR, IL17RB, INHBB, INSL4, IQCC, ITGA11, KCNJ11, KIF12, KRT4, KSR2, LIAT1, LINC00313, LINC02593, LINC02870, LLGL2, LTB, MB, MCF2L, MMP24, MMP28, MUC5B, MYO1A, NEB, NEIL1, NEURL1B, NT5M, NTS, OPRL1, PADI2, PROCA1, PRODH, PRR36, RAB37, RAB40B, RAP1GAP, RDM1, RERG, RIBC2, RTN4RL1, SCARA5, SEMA4G, SERPINA6, SERPINF2, SFRP4, SLC23A1, SLC29A4, SLC3A1, SLC52A1, SLC7A7, SPACA9, ST6GAL2, SYNGR4, TEDC2, TERT, TJP3, TM4SF20, TMEM37, TONSL, TPPP3, TYMSOS, USH1C, VMO1, VWA5B2, WDR97, ZDHHC8BP

BLANCO_MELO_RESPIRATORY_SYNCYTIAL_VIRUS_INFECTION_A594_CELLS_UP
Genes up-regulated in RSV (A549 cells, MOI: 2, 24hpi) Source: Table S1. Differential Gene Expression Analysis of Respiratory Virus Infections in Cell Lines, Related to Figure 1. log2(FC)>2, padj<0.05.
286 genes: ABCA1, ACHE, ADAM19, ADGRE2, ADM2, ALOXE3, AMPD3, ANPEP, ANTXR2, AOX1, APOL1, APOL2, APOL3, APOL6, ARG2, ATF3, B2M, B3GNT5, BATF2, BCL2A1, BIK, BIRC3, BMAL2, BMP2, BST2, C1S, C3, C6orf58, CA13, CASP1, CCBE1, CCL2, CCL3, CCL4, CD274, CD55, CD68, CD82, CDCP1, CDH3, CDK5R2, CEACAM1, CFB, CH25H, CHST11, CHST2, CLMP, CMPK2, COL13A1, COL15A1, COL17A1, CORO2B, COXFA4L3, CPM, CREB5, CRISPLD2, CRTAC1, CRYBG1, CSF1, CSF3, CTSS, CXCL1, CXCL10, CXCL11, CXCL2, CXCL8, DCLK1, DDX60, DDX60L, DHX58, DSEL, DTX3L, EFNB2, EGR1, EMP1, ENTPD7, ERAP2, ETS1, F3, FAM43A, FBXO32, FOXQ1, FSTL1, GALNT12, GBP1, GBP2, GBP3, GBP4, GBP5, GCKR, GFPT2, GIPR, GK, GLIPR1, GPAT3, HAS3, HBEGF, HCAR2, HCAR3, HELZ2, HERC5, HERC6, HIVEP3, HK2, HRH1, HSPA1B, HSPA6, HSPB8, ICAM1, ICAM4, ID4, IDO1, IFI16, IFI44, IFI44L, IFIH1, IFIT1, IFIT2, IFIT3, IFITM1, IFNB1, IFNL1, IFNL2, IFNL3, IGFBP1, IGFN1, IL12A, IL15RA, IL1A, IL1B, IL1RAP, IL20RB, IL21R, IL4R, IL6, IL7R, IRAK2, IRF1, IRF7, ITGA5, ITGB3, KCNQ3, KDM7A, KIAA1217, KLF4, KLK10, KRT17, LACC1, LAMA4, LAMC2, LAMP3, LAP3, LCP1, LDLR, LEISA1, LINC00941, LIPG, LMO2, LY6K, MAFF, MAP2, MCTP1, MICB, MMP1, MMP10, MMP9, MREG, MX1, MX2, MXD1, MYH16, NAV3, NCF2, NFE2L3, NFKBIZ, NIBAN1, NID2, NIPAL1, NKX3-1, NLRC5, NRIP3, NT5E, OAS1, OAS3, OASL, OSMR, P4HA1, P4HA2, PARP10, PARP12, PARP14, PARP9, PGF, PITPNC1, PLAU, PLAUR, PLEKHA4, PLOD2, PMAIP1, POU2F2, PPM1K, PPP1R15A, PTAFR, PTGER4, PTPRE, PTPRH, PTX3, RAET1E, RAET1L, RASGRP3, RET, RFPL2, RGS2, RIGI, RSAD2, RUNX2, SAA2, SAMD4A, SAMD9, SAMD9L, SAMHD1, SBSN, SDC4, SELPLG, SEMA3D, SERPINB8, SERPINE2, SERPING1, SH2B3, SLC6A12, SLC6A15, SLFN5, SOCS3, SOD2, SORBS1, SORCS2, SP100, SP110, SP140L, SPOCD1, SPOCK1, ST3GAL1, STAT1, STAT2, STC1, STC2, STRIP2, STX11, TAP1, TCAF2, TFPI2, TGM2, THEMIS2, TLR3, TMCC3, TMEM140, TMEM154, TMEM158, TNC, TNF, TNFAIP3, TNFRSF10A, TNFRSF1B, TNFRSF9, TNFSF10, TNFSF13B, TNFSF14, TNIP3, TRAF1, TRANK1, TRIM22, UBA7, UBE2L6, UCA1, ULBP2, USP18, VDR, WARS1, XAF1, XDH, ZBTB32, ZC3H12A, ZC3HAV1, ZMIZ1-AS1, ZNF697, ZNFX1

BLANCO_MELO_SARS_COV_1_INFECTION_MCR5_CELLS_DN
Genes down-regulated in SARS-CoV-1 infection (MRC5 cells, MOI: 3, 24hpi). Source: Table S1. Differential Gene Expression Analysis of Respiratory Virus Infections in Cell Lines, Related to Figure 1. log2(FC)<-1, padj<0.05.
9 genes: RGCC, INHBB, HBG2, BMP4, CYTL1, ADH1B, HSD17B2, RASL12, FGFR4

BLANCO_MELO_SARS_COV_1_INFECTION_MCR5_CELLS_UP
Genes up-regulated in SARS-CoV-1 infection (MRC5 cells, MOI: 3, 24hpi). Source: Table S1. Differential Gene Expression Analysis of Respiratory Virus Infections in Cell Lines, Related to Figure 1. log2(FC)>1, padj<0.05.
12 genes: ASPM, BRCA2, CCDC144A, CENPE, CENPF, ESM1, FAM111B, KIF14, KIF20B, SGO2, SMC4, ZNF107
